usnic acid
Homo sapiens, Harmonizome dataset CTD Gene-Chemical Interactions

Link: http://ctdbase.org/detail.go?type=chem&acc=C073339
Set type: chemical
Association: gene-chemical associations by manual literature curation
Measurement: association by literature curation

Genes (17):
AKT1, BAX, BCL2, CASP3, CASP7, CAT, EIF4EBP1, MAPK1, MAPK3, MCL1, MPO, MTOR, NOS2, PDK1, RPS6KB1, SQSTM1, TP53
